GO term: gamma-aminobutyric acid transport
Species: Rattus norvegicus
Database: Gene Ontology annotations
Description: The directed movement of gamma-aminobutyric acid (GABA, 4-aminobutyrate), an amino acid which acts as a neurotransmitter in some organisms, into, out of or within a cell, or between cells, by means of some agent such as a transporter or pore.
Identifier: GO:0015812
Synonyms: 4-aminobutanoate transport; 4-aminobutyrate transport; GABA transport
Parent terms: is a amino acid transport; is a carboxylic acid transport; is a nitrogen compound transport
Child terms with annotated genes: gamma-aminobutyric acid secretion (11); gamma-aminobutyric acid reuptake (1); gamma-aminobutyric acid import (6)
Aspect: biological process
Evidence codes: IBA biological aspect of ancestor; IDA direct assay; IEA electronic annotation; IMP mutant phenotype; ISO sequence orthology; ISS sequence or structural similarity

Genes annotated directly (2):
- Slc6a12 (solute carrier family 6 member 12): involved in, ISS; ISO
- Slc32a1 (solute carrier family 32 member 1): involved in, IMP PMID:19843525; IDA PMID:9349821; IBA

Genes annotated directly: involved in, IEA (4):
Slc36a2, Slc6a11, Slc6a8, Slc36a1

Further genes annotated to more specific terms (15):
- Slc7a14 (solute carrier family 7, member 14)
- Nf1 (neurofibromin 1)
- Cacnb4 (calcium voltage-gated channel auxiliary subunit beta 4)
- Slc6a6 (solute carrier family 6 member 6)
- Best1 (bestrophin 1)
- Apba1 (amyloid beta precursor protein binding family A member 1)
- Slc6a1 (solute carrier family 6 member 1)
- Crh (corticotropin releasing hormone)
- Trpc4 (transient receptor potential cation channel, subfamily C, member 4)
- Nherf1 (NHERF family PDZ scaffold protein 1)
- Pnoc (prepronociceptin)
- Slc6a13 (solute carrier family 6 member 13)
- Pak1 (p21 (RAC1) activated kinase 1)
- Grm4 (glutamate metabotropic receptor 4)
- Cacna1a (calcium voltage-gated channel subunit alpha1 A)
